Organism: Homo sapiens
Source: Enrichr library Rummagene transcription factors
Set type: gene sets mined from supplementary tables of open-access papers
Resource: https://rummagene.com/

Genes (222):
CCL5, DYNLT1, MICB, EEF1AKMT3, TRAFD1, CNP, FAM135A, MT2A, PNPT1, GBP1, GCH1, ZNG1F, SLC41A2, IFIT2, ZNG1E, IFIT3, IFIH1, IFIT1, ZNG1C, EPSTI1, IFNA16, RIGI, NUPR1, KIAA0040, DNAAF1,
IFNA2, SP110, GPD2, IFNA4, SMCO4, BRIP1, GBP5, MICA, MELK, APOL6, RHEBL1, IRF7, TTC39B, IL7, RAB12, CATSPERZ, IFI44, ZNG1A, TMEM268, IFNA6, SLAMF7, TFEC, IDO1, UBXN2A, IFNA1,
CCL4L1, TXNL4B, ACSL1, PARP14, PSMB9, NAMPT, BCL2A1, IFIT1B, MSANTD3-TMEFF1, WTAP, IFI35, LRRFIP2, CD80, SFT2D2, TRAF1, RECK, IFI27L2, RTP4, ARHGAP22, PTGER4, IFI44L, GRB10, FUT4, PLAT, OAS2,
GMPR, NFKBIZ, ZNF189, TNFAIP6, ZC3H12C, IFNA5, STARD5, MVB12A, MCOLN2, UBE2NL, MX1, EIF2AK2, ADPRS, CCL1, ELL2, PIWIL4, BTG2, IFNA8, CSRP2, IL15, RUNX3, IFNA10, POGLUT1, BST2, NECTIN3,
UBE2L6, LILRB5, MX2, IFNA13, DUSP5, TNFSF15, HESX1, NLRC5, USP41P, LILRA2, FBXO7, GBP2, KMO, SRGAP2, PIM3, NABP1, ISG15, IFNA14, IL7R, TARS1, TMEM140, IRF1, PI4K2B, SOD2, CMPK2,
ATF5, CCL4L2, IFNA7, AMD1, MT1X, CNTLN, TYW5, IFNA21, XAF1, EPOP, SAMD4A, NT5C3A, STAP1, RARG, PML, PPP2R2A, FSD1L, CASP7, KYNU, ADAR, TMEFF1, CARD19, IFITM1, LILRA6, NFKBIA,
UBE2N, SHFL, NXN, MAP3K13, OAS3, TNFSF10, IFI27, PLA2G4A, MFN1, BCL2L14, RAB5A, OAS1, LILRB1, IFITM3, UBE2Z, PMAIP1, IRF9, PARP9, KLF9, DTX3L, TNC, ATF7, SERPING1, PLEK, INO80D,
BATF2, NBN, MIA, NCOA7, ATF3, MAK, LILRA1, CXCL11, TRIM26, MSC, COQ10B, HSH2D, TDRD7, MIER1, NFAT5, LILRA4, CCL4, CFLAR, ISG20, DNAJB4, IL1B, TNFAIP2, EXT1, ZNFX1, NEMP1,
OASL, NUB1, ZNG1B, CKAP4, SLC31A2, USP18, NR4A3, CD274, NEURL3, IRF2, GBP3, TRIM21, PPM1K, IFI27L1, LILRA3, DNAI3, WARS1, SGPP2, MYD88, IFNA17, NINJ1, LILRB2

Set: PMC5291205-srep41905-s3.xlsx-LPS Datasets gmx-Unnamed 5 IRF6
Study: PMC5291205
